hsa-miR-507
Homo sapiens, Harmonizome dataset TargetScan Predicted Conserved microRNA Targets

microRNA 507. microRNAs (miRNAs) are short (20-24 nt) non-coding RNAs that are involved in post-transcriptional regulation of gene expression in multicellular organisms by affecting both the stability and translation of mRNAs. miRNAs are transcribed by RNA polymerase II as part of capped and polyadenylated primary transcripts (pri-miRNAs) that can be either protein-coding or non-coding. The primary transcript is cleaved by the Drosha ribonuclease III enzyme to produce an approximately 70-nt stem-loop precursor miRNA (pre-miRNA), which is further cleaved by the cytoplasmic Dicer ribonuclease to generate the mature miRNA and antisense miRNA star (miRNA*) products. The mature miRNA is incorporated into a RNA-induced silencing complex (RISC), which recognizes target mRNAs through imperfect base pairing with the miRNA and most commonly results in translational inhibition or destabilization of the target mRNA. The RefSeq represents the predicted microRNA stem-loop. [provided by RefSeq, Sep 2009] (NCBI Entrez Gene Database, 574512)

Link: http://www.targetscan.org/cgi-bin/targetscan/vert_70/targetscan.cgi?mirg=hsa-miR-507
Set type: microRNA
Association: target gene-microRNA associations predicted using conserved miRNA seed sequences
Measurement: association by computational motif search

Genes (519):
GGNBP2, SP3, SYT11, FLT1, XRCC4, BHLHE41, PPHLN1, EIF4G2, NELL2, ERAS, SCN1A, KIAA0753, PDE6C, PRKCE, CBX4, GRP, MS4A13, BACH2, ATXN7, DLC1, CFAP97, RFX7, RPS6KB1, MACO1, DEMA1,
DSN1, SHMT1, GRIK2, TP53I11, CXorf38, ZBTB5, AGO3, MARK3, USP47, SLC25A3, GEM, CHODL, TRMT9B, MEIS1, CAMK4, CNKSR2, MEAF6, SGMS1, FAM43A, CDKN1C, EIF5, CASP7, ATP1B1, EDIL3, TRIM63,
FERMT1, CNTNAP3B, ASH1L, CPSF6, OSBPL9, AGFG1, PCMTD2, ATRN, PLXNC1, CNTNAP3, PLXDC1, PJA2, RAB12, ZNF81, TSPYL4, NDFIP1, LHX8, ANO4, ZPLD1, MLLT11, MED13L, CTNNA2, HOMER1, KDELR2, DLL1,
RUNX1, PCBP2, PRDM1, LIMS1, LEF1, LPGAT1, CCNT2, WWC3, CERK, ADAMTS17, PAPSS2, STAT5B, CSTF2T, KCNJ3, ANK2, E2F7, ZSWIM6, UNKL, XPO4, SEMA6D, SNX27, DYRK1A, DAZL, EEF1AKMT2, PAX6,
TADA3, KRABD4, NEUROD1, SLITRK2, NWD2, ADAM17, DUSP14, SACM1L, RAPH1, UNC13A, UNC13C, FOXJ2, DTL, PARP16, MTDH, NIPAL3, EMILIN2, NR2C2, TIA1, ZNF710, ADRA1D, RGMB, GSK3B, EIF2A, PNN,
SLC5A3, UBE3A, AKAP1, SGSM1, SCOC, MDGA2, COX11, ASCL1, RBMS3, SLITRK4, BRD4, COG5, FOXK2, ST8SIA1, OLFML2B, SLC6A6, MOB1B, GDNF, JADE1, CHD9, BMP4, CNOT6L, ARHGEF3, DDX19A, XRN1,
DSCAM, BCL11A, ESRRG, MTUS2, KLHL5, MEF2A, SLC36A1, ZC3H4, NEXMIF, BAGE3, UBN2, OAZ1, BAGE2, SREK1, CNBP, WDR26, TLCD4, CCDC71L, CAMSAP1, PCDH19, RAB21, GDF6, SCN3A, BICD2, ZIC1,
REV3L, PABPC1, ELAVL4, CS, DIP2C, ZFY, UNK, RBPMS2, UBR1, SOCS2, PPFIA2, SP4, CUL5, FAN1, CCDC6, RARG, BARHL1, CBX6, ISM1, CELF1, ATP8B2, ETS1, KATNIP, FNDC5, TAB3,
NUGGC, DNAJA3, FRAT2, ANGPT2, PCDH17, ACTN1, BAGE4, BAGE5, NR3C2, SOST, PRICKLE1, SLBP, USP25, PLEKHA8, AHDC1, DSE, MAP2, SIRPA, TBXT, FOXO1, ARL5A, GUCD1, CALM1, SECISBP2L, TXNDC15,
ELK4, SLC25A25, MRPL35, PNPLA4, TUB, MAP3K2, SNTB2, TENT4B, FRMD4A, DYNLT4, KLF13, NFIB, BRF2, FAXC, ADAM19, KCNB1, SGCD, LRRN1, HMGB1, GABBR2, KCNH7, UBR7, SALL4, SCMH1, WWP1,
SIPA1L3, ZNF106, SYT7, ME1, SUN2, CACNA1B, SPRY1, CAMK2A, CCDC142, PHF20, AGPAT5, TLL2, HOOK3, DAB2IP, CDC42EP3, HOXC13, PKHD1, OXSR1, ARHGAP5, CAPN14, ADCY5, MINAR1, GPM6A, KRI1, OLIG2,
MAP3K13, GRIP2, YIPF1, WAC, DLX2, CREBZF, CCDC140, TMEM255A, MIP, ABCA1, TRAPPC8, U2SURP, SLC6A15, AEBP2, GFRA2, CSMD1, MED12L, PDE4D, MIMS2, WDFY3, PMEPA1, BCLAF3, UBE2A, APC, MAP3K3,
RERE, PHF14, ATP6V1C1, CAMTA1, FLRT3, ING3, SEC14L1, TRAF3, FOXO3, HOXC10, OLIG3, ARID1A, SIX3, GABRB2, MED26, DCBLD2, GNA12, FBXW7, TMEM33, NCBP2, RAB2A, TAOK1, ABAT, UBA6, VPS36,
VCP, CLIP4, HNRNPA3, TANGO6, TLCD3A, NFAT5, ASB8, COPS2, ACVR2B, FAM168B, ARHGAP28, CNIH1, ATP11C, ARPP19, FYTTD1, SCAI, PTBP1, MAN1A1, PAN2, COMMD7, NR4A2, SELE, METTL9, BNC2, ZBTB46,
NLGN4X, LUC7L3, PEG10, ARMC8, ZNF385C, EPHA8, GRM4, GRB2, ITSN1, JAG1, RPP30, CTBP2, OTULIN, SMIM13, PDS5A, RPP14, STEAP4, PTER, CALM2, UBFD1, HAP1, ZNF641, LNPEP, AUTS2, HOXC11,
SOX6, MOSMO, DCX, PADI2, AGPAT3, BACH1, RCOR1, TRHDE, SGMS2, RIMS2, RAB22A, FIGN, FGF12, ZNF853, CISD3, ZFTA, C3orf70, IFFO2, CAB39, ABR, TET1, WAPL, GAPT, ACP7, RORA,
FAM120A, ARNT, IGF1R, KCMF1, MTF1, ANK3, SRSF7, DAZ1, DAZ2, DAZ3, DAZ4, ETS2, PCDHA6, PCDHA11, PCDHA10, CLDN11, SMCHD1, PCDHAC2, PCDHA12, XKR6, PCDHA13, PCDHAC1, PCDHA5, PCDHA2, PCDHA3,
PCDHA1, PCDHA9, CASK, PCDHA7, PCDHA8, PCDHA4, MBNL1, ACVR1C, TNPO1, C2orf69, ZFHX4, POU2F1, HIPK1, BRWD3, PAX2, PARVA, OSBPL6, TMEM121B, ANKRD12, BTBD9, WNT5A, SPECC1L, SIKE1, DSTYK, RAB43,
SP8, CD93, PTP4A1, DCLK1, TBL1XR1, ST8SIA3, ZFX, MAF, AKAP5, RSBN1, SMAD2, NMT2, DLGAP2, ATP2B4, BEND4, GPATCH8, BCL11B, FOXN3, XIAP, SAP30L, ARK2C, IL6ST, FHIP2B, SLC4A7, SKI,
TFRC, SSH2, ATP2B2, DSEL, EPB41L1, PPP1CB, CACNA1C, USP46, HIC2, UBE2W, VAPA, PITPNA, QKI, BCL7A, CACNG2, MYO5A, ISY1-RAB43, ZNF516, EFNB2, ADRA2B, CCSER2, CLCN4, CADM2, RIMS3, IRAG1,
IGF1, FNDC3B, SAMD12, LSM8, INO80D, CACNA1E, ANTXR2, ITPRIPL2, FBXW2, CDHR3, CYTH3, KIAA1549L, LPP, BPNT2, AGO1, LARP4B, KPNA1, DLG2, ELFN2
